Organism: Mus musculus
Source: Alliance of Genome Resources curated wild-type expression
Aspect: anatomical structure

Genes expressed here (3):
- Aspn (asporin): (TS23, RNA in situ) PMID:11152695
- Igf2bp1 (insulin-like growth factor 2 mRNA binding protein 1): (TS23, immunohistochemistry) PMID:9891060
- Pax3 (paired box 3): (TS23, immunohistochemistry) PMID:16316407; (TS26, immunohistochemistry) PMID:16316407

Further genes annotated to more specific terms (1):
Pitx2

Structure: panniculus carnosus group
Identifier: EMAPA:18189
Parent terms: part of integumental system superficial muscle
Child terms with annotated genes: platysma (2)
